Organism: Homo sapiens
Source: DSigDB
Evidence: ChEMBL activity

Targets (18):
- CYP1A2 (cytochrome P450 family 1 subfamily A member 2): AC50 3981.07 nM; AC50 1258.93 nM
- CYP2C9 (cytochrome P450 family 2 subfamily C member 9): Potency 631.0 nM; AC50 2511.89 nM; Potency 2511.9 nM; AC50 630.96 nM
- CYP2D6 (cytochrome P450 family 2 subfamily D member 6 (gene/pseudogene)): AC50 31622.8 nM; Potency 31622.8 nM
- CYP3A4 (cytochrome P450 family 3 subfamily A member 4): Potency 3162.3 nM; Potency 15848.9 nM; AC50 3162.28 nM
- EHMT2 (euchromatic histone lysine methyltransferase 2): Potency 7943.3 nM
- FZD1 (frizzled class receptor 1)
- GMNN (geminin DNA replication inhibitor): Potency 316.2 nM
- HIF1A (hypoxia inducible factor 1 subunit alpha): Potency 2511.9 nM
- MAPT (microtubule associated protein tau): Potency 7079.5 nM
- MTOR (mechanistic target of rapamycin kinase): Potency 1166.8 nM; Potency 2074.9 nM
- NPC1 (NPC intracellular cholesterol transporter 1): Potency 39.8 nM; Potency 65.1 nM
- PKM (pyruvate kinase M1/2): Potency 3162.3 nM
- RAB9A (RAB9A, member RAS oncogene family): Potency 100.0 nM
- SMN1; SMN2: Potency 125.9 nM; Potency 25118.9 nM
- STAT3 (signal transducer and activator of transcription 3)
- THPO (thrombopoietin): Potency 100.0 nM
- TP53 (tumor protein p53): Potency 501.2 nM; Potency 3981.1 nM
- TSHR (thyroid stimulating hormone receptor): Potency 1000.0 nM; Potency 501.2 nM

Compound: niclosamide
